Organism: Homo sapiens
Source: Harmonizome dataset GeneRIF Biological Term Annotations
Set type: biological term
Association: gene-biological term associations from literature-supported statements describing functions of genes
Measurement: association by literature curation

Genes (86):
PLEKHF1, PTGS2, TNFSF13B, JUNB, FASLG, TNFRSF10A, EIF2AK2, IL24, ORAI1, PRKRA, PEA15, MTDH, DDIT3, CNGA3, DIABLO, IFNG, MT1E, CASP2, EGFR, TP73, FADD, ITGA2, VDAC1, TNFRSF10C, MADD,
ENDOG, CASP8, BNIP3, HGF, EBF2, CFLAR, BCL2, PACS2, SERPINF1, STK39, XIAP, TNFRSF11B, MMP9, RTN3, PPIA, TNFSF10, CASP3, UMOD, HSPA5, FAM162A, LAMTOR5, TNFRSF10D, SRPX, BAG6, CCN2,
HSPB1, MRPL41, FAS, AIFM3, HDAC1, CASP9, PARP1, TGM2, TP53AIP1, NFKB1, TNFRSF10B, SERPINB1, AIFM2, MAPK8, COL18A1, ROCK1, AIFM1, ITGAV, CHMP5, STK17B, MAPK14, MEN1, TERT, TNFSF11, PANO1,
BIRC7, HIF1A, BIRC5, BAX, GSK3B, PARG, FOXO3, HDAC2, NR3C1, RMDN3, PRKCA

Gene set: apoptosisinducing
